Organism: Homo sapiens
Source: DisGeNET, all sources
Class: Sign or Symptom

Score 0.3 or more (1):
CRH

Score 0.1 to 0.3 (84):
HBB ACTA2 APC C1QA C1R CALR CFTR CTLA4 CTNNB1 DBH DLST DSP ELN ENG FBN1 FH FOXE3 GNAS HLA-B HLA-DPA1 HLA-DPB1 HLA-DRB1 IL12B IRAK1 JAK2
LOX SMAD3 MAT2A MAX MDH2 MEF2A MEFV MPL MT-TK MYBPC3 MYH7 MYH11 MYL2 MYLK PLN PRKAR1A PRKG1 PRTN3 RET RNF6 SCN4A SCNN1A SCNN1B SCNN1G SDHA
SDHB SDHC SDHD SPP1 STAT4 MLX TGFB2 TGFB3 TGFBR1 TGFBR2 THPO TNFRSF1A TNNC1 TP53 TSC1 TSC2 VHL WAS WIPF1 MFAP5 SLC25A11 STX16 DNAH11 DLEC1 SH2B3
KIF1B PTPN22 WWOX DPM3 TET2 SDHAF2 TMEM127 BTNL2 TMEM43

Score below 0.1, mostly text-mined (69):
AVP CAD TNNI3 CRP PCYT1A CERNA3 ALB FABP3 SERPINA5 PLA2G15 ACSS2 GER ACCS COPD BMP1 CD38 CDH2 CSF3 ACE SEPTIN1 F5 HSPB1 IL2 IL2RA IL6
IL7R IL17A IL18 ISG20 LCN2 MB MMP9 MTHFR NARS1 OXCT1 PAPPA PLA2G1B PLA2G2A PLAT PPARG PRCP ST2 TNF TNNT2 VEGFA TRPV1 PLA2G6 ADIPOQ NTN1 SCAMP1
CEBPZ RRS1 PADI4 PART1 HAVCR1 GP6 XRN1 PGPEP1 MARCHF1 DHX40 MAP9 SPNS1 PCSK9 NPNT PGP BPIFA4P MIR145 MIR155 MIR21

Disease: Chest Pain
UMLS: C0008031
